Gene set: GOBP_ANIMAL_ORGAN_REGENERATION
Species: Mus musculus
Database: MSigDB 2026.2.Mm, GO biological process
Description: animal organ regeneration
Exact source: GO:0031100

Members (68):
Ace Adh1 Angpt2 Apoa1 Apoa2 Apoh Atic Aurka Baat Bak1 Cad Car3 Ccl2 Ccna2 Ccnd1 Cebpb Cldn1 Cpt1a Csnk2a1 Cxcl12 Cxcl5 Egfr Ezh1 Ezh2 F7
Gas6 Gata1 Gfer Ggt1 Gli1 Gli3 Gstp1 Hmox1 Igf2r Ihh Il10 Il6 Itpr1 Lif Lifr Med1 mt-Cytb Notch1 Nr0b2 Pcna Pdx1 Phb1 Pnpt1 Ptch1 Ptpru
Rap1a Reg1 Rpl32 Rps15 Serpina10 Slc22a4 Slc22a5 Slc7a5 Slco1a6 Srsf5 Sulf2 Tat Tgfb1 Top1 Ucp2 Upf2 Vtn Wnt1
